Relations of Homo sapiens MUL1 in curated interaction databases, through Pathway Commons

MUL1 interacts with AKAP1 (BioGRID) [PMID 34079125]; AKT1 (BioGRID) [PMID 22410793]; ANKFY1 (BioGRID) [PMID 28596240]; APPBP2 (IntAct/BioGRID/HPRD) [PMID 16189514, 19060904, 32296183]; ARMC6 (IntAct/BioGRID) [PMID 28514442, 33961781]; ATG13 (BioGRID) [PMID 26018823]; ATP1A1 (BioGRID) [PMID 33961781]; ATP2A1 (BioGRID) [PMID 33961781]; ATRIP (IntAct/BioGRID) [PMID 28514442, 33961781]; BZW2 (IntAct/BioGRID) [PMID 28514442, 33961781]; CCDC142 (BioGRID) [PMID 33961781]; CCNF (BioGRID) [PMID 36114006]; CDC34 (BioGRID) [PMID 28763789]; CNGA3 (IntAct/BioGRID) [PMID 28514442, 33961781]; COG4 (BioGRID) [PMID 33961781]; COG7 (BioGRID) [PMID 33961781]; CPQ (BioGRID) [PMID 33961781]; CUL9 (BioGRID) [PMID 33961781]; CXCR4 (BioGRID) [PMID 33961781]; DGCR2 (BioGRID) [PMID 33961781]; DNAH17 (BioGRID) [PMID 33961781]; DNM1L (BioGRID) [PMID 19407830]; DOCK4 (BioGRID) [PMID 33961781]; DOP1B (BioGRID) [PMID 33961781]; EDEM1 (BioGRID) [PMID 33961781].
MUL1 interacts with EHD1 (BioGRID) [PMID 28596240]; ERAP1 (IntAct/BioGRID) [PMID 28514442, 33961781]; GABARAP (BioGRID) [PMID 25224329]; GEMIN4 (BioGRID) [PMID 33961781]; GPC3 (BioGRID) [PMID 33961781]; GPR17 (BioGRID) [PMID 33961781]; GSDME (IntAct/BioGRID) [PMID 28514442, 33961781]; GUCY1B1 (IntAct/BioGRID) [PMID 28514442]; HAUS7 (IntAct/BioGRID) [PMID 26186194, 28514442, 33961781]; HERC5 (BioGRID) [PMID 35671810]; HSCB (IntAct/BioGRID) [PMID 28380382]; HTRA2 (BioGRID) [PMID 24709290]; INSC (BioGRID) [PMID 33961781]; IPO11 (BioGRID) [PMID 33961781]; IQCF1 (BioGRID) [PMID 26186194, 33961781]; KRTAP10-8 (IntAct/BioGRID) [PMID 32296183]; LMBR1L (BioGRID) [PMID 31073040]; MAD2L2 (IntAct/BioGRID) [PMID 29656893]; MAP3K7 (BioGRID) [PMID 27082251]; MAVS (BioGRID) [PMID 23399697]; NELFCD (BioGRID) [PMID 33961781]; PBXIP1 (BioGRID) [PMID 33961781]; PDE6B (BioGRID) [PMID 33961781]; PEX19 (IntAct/BioGRID) [PMID 26186194, 28514442, 33961781]; PLEKHA4 (BioGRID) [PMID 31091453].
MUL1 interacts with PPP4R1L (BioGRID) [PMID 33961781]; PPP6R2 (IntAct/BioGRID) [PMID 28514442, 33961781]; RANBP17 (BioGRID) [PMID 33961781]; RANBP6 (IntAct/BioGRID) [PMID 28514442, 33961781]; RANGAP1 (BioGRID) [PMID 32005965]; REEP2 (IntAct/BioGRID) [PMID 32296183]; RIGI (BioGRID) [PMID 32513696]; SAAL1 (BioGRID) [PMID 33961781]; SCN3B (IntAct/BioGRID) [PMID 28514442, 33961781]; SLC25A46 (BioGRID) [PMID 28057766]; SLC39A12 (IntAct/BioGRID) [PMID 28514442, 33961781]; SLC39A4 (IntAct/BioGRID) [PMID 26186194, 28514442, 33961781]; SLC5A6 (BioGRID) [PMID 33961781]; STING1 (BioGRID) [PMID 28763789]; STK36 (BioGRID) [PMID 33961781]; SUMO1 (IntAct/BioGRID) [PMID 19407830]; TANK (IntAct) [PMID 24841215]; TAP1 (IntAct/BioGRID) [PMID 21988832]; TBC1D8 (BioGRID) [PMID 33961781]; TBC1D9 (IntAct/BioGRID) [PMID 28514442, 33961781]; TP53 (BioGRID) [PMID 21597459, 31235254, 31929179, 35048531]; TP73 (BioGRID) [PMID 26435500]; TRAF2 (BioGRID) [PMID 24841215]; TRHDE (IntAct/BioGRID) [PMID 28514442, 33961781]; TRIM9 (IntAct/BioGRID) [PMID 25416956].
MUL1 interacts with TSC2 (BioGRID) [PMID 33961781]; TTC12 (BioGRID) [PMID 33961781]; TUBGCP3 (BioGRID) [PMID 33961781]; UBC (IntAct/BioGRID) [PMID 19407830]; UBE2D1 (IntAct/BioGRID) [PMID 19690564, 21597459, 26018823, 28763789, 31929179]; UBE2D2 (IntAct/BioGRID) [PMID 18213395, 19407830, 19690564, 28763789, 31929179, 35048531]; UBE2D3 (IntAct/BioGRID) [PMID 19690564, 21597459, 28763789, 31929179]; UBE2D4 (IntAct/BioGRID) [PMID 19690564, 28763789]; UBE2E1 (IntAct/BioGRID) [PMID 19690564, 28763789]; UBE2E2 (BioGRID) [PMID 25224329]; UBE2E3 (IntAct/BioGRID) [PMID 19690564, 25224329, 32005965]; UBE2G2 (BioGRID) [PMID 25224329]; UBE2I (IntAct/BioGRID) [PMID 19407830]; UBE2L3 (BioGRID) [PMID 25224329]; UBE2L6 (IntAct/BioGRID) [PMID 19690564]; UBE2N (BioGRID) [PMID 28763789]; UBE2R2 (BioGRID) [PMID 28763789]; UBE2U (IntAct/BioGRID) [PMID 19690564]; UBE2V2 (BioGRID) [PMID 28763789]; UBE2W (IntAct/BioGRID) [PMID 19690564]; UBXN7 (BioGRID) [PMID 32005965]; ULK1 (BioGRID) [PMID 26018823]; VCP (BioGRID) [PMID 29599191]; VPS26A (BioGRID) [PMID 20619655, 28596240]; VPS35 (BioGRID) [PMID 20619655].